Organism: Homo sapiens
Source: Harmonizome dataset CCLE Cell Line Gene CNV Profiles
Set type: cell line
Association: gene-cell line associations by copy number variation of gene across cell lines
Measurement: copy number variation by microarray

High copy number (2350):
RAPGEF1, POMT1, CEL, MAPKAPK5, NTNG2, SNORD62B, MED27, UCK1, RALGDS, PLPP7, OBP2B, SNORD62A, SETX, ABO, GBGT1, PRRC2B, CELP, MYMK, RPL7A, CACFD1, ADAMTS13, SURF1, SURF2, SURF4, MED22,
SNORD36A, SNORD36C, SNORD36B, STKLD1, SNORD24, REXO4, SLC2A6, FAM163B, ADAMTSL2, DBH, SURF6, BRD3OS, BRD3, RNU6ATAC, WDR5, OR4F13P, FAM78A, SARDH, BMS1P20, ABL1, LAMC3, QRFP, FIBCD1, AIF1L, CCDC169,
CCDC169-SOHLH2, RXRA, LPCAT4, NUTM1, EMC4, NOP10, SLC12A6, GAB1, FBXW4P1, RAB36, POM121L1P, GGTLC2, NUP214, BCR, IGLL5, VAV2, MCHR2-AS1, ZNF280A, ZNF280B, PRAME, LOC648691, MIR4643, TSTD3P, COQ3, PNISR,
FAXC, USP45, PRDM13, GPR63, NDUFAF4, FHL5, UFL1, MIR4464, BACH2, AMD1, METTL24, TSG1, DDO, EPHA7, CFAP206, AKIRIN2, ORC3, SPACA1, MANEA, GJA10, LYRM2, SH2D3A, GPR108, TRIP10, MDN1,
GTF2F1, SLC25A41, MIR3940, KHSRP, ACER1, ALKBH7, CLPP, PSPN, TNFSF9, TUBB4A, CD70, TNFSF14, C3, MIR802, LIN28B-AS1, SLC22A16, CDK19, HACE1, RARS2, SLC35A1, CCNC, SLC25A23, MMS22L, MIR2113, KLHL32,
CASP8AP2, TINCR, SAFB2, SAFB, CD164, CCDC162P, GPR6, POU3F2, FBXL4, MARCKS, MROCKI, CDC40, WASF1, PRMT2, SRSF12, PNRC1, PM20D2, GABRR1, LINC01590, C6orf163, SMIM8, UBE2J1, RRAGD, MIR650, SNX3,
POPDC1-AS1, POPDC3, SCML4, POPDC1, ARMC2, SESN1, CEP57L1, LINC00222, MCHR2, GTF3C6, RPF2, GSTM2P1, CFAP410, PFKL, AIRE, DNMT3L, ICOSLG, SIM1, CBR1, SETD4, LIN28B, CBR3, PREP, FUT9, RFPL4B,
CRB3, ZBTB24, SMPD2, MICAL1, PPIL6, NRTN, HDAC2, HS3ST5, ANKRD6, MICOS13, RPL36, HSD11B1L, DIP2A-IT1, ZNRF4, YBEY, C21orf58, PCNT, HTR1E, NDUFA11, LOC100128568, VMAC, CAPS, RANBP3, CGA, ZNF292,
PRR22, DUS3L, RNGTT, SNHG5, SNORD50A, SNORD50B, LONP1, SYNCRIP, FOXO3, RFX2, GJB7, MAP3K7, CRYBG1, GABRR2, RIPPLY2, CEP162, MRAP2, TBX18, MTRES1, NR2E1, PRSS35, AFG1L, TENT5A, SLC16A10, SNX14,
SLC60A2, RSPH14, GNAZ, KRTAP10-3, KRTAP10-2, KRTAP10-1, TSPEAR-AS2, KRTAP10-5, KRTAP10-4, KRTAP10-7, SOBP, CHAF1B, MORC3, PICSAR, LINC00163, SSR4P1, UBE2G2, SUMO3, KRTAP10-8, KRTAP12-1, KRTAP12-2, KRTAP12-3, KRTAP12-4, KRTAP10-9, KRTAP10-11,
KRTAP10-12, PTTG1IP, OFD1, GPM6B, TRAPPC2, RAB9A, CLDN14, FUT3, FUT5, PTPRS, ACSBG2, REV3L, DOP1B, CBR3-AS1, RRP1, LOC284837, CSTB, PDXK, FUT6, IRAK1BP1, HMGN3-AS1, ELOVL4, TTK, ATG5, PRDM1,
HTR1B, WDR4, FIG4, MCM3AP-AS1, LSS, MCM3AP, PDSS2, ADAMTS7P1, GOLGA6L10, SPATC1L, FTCD, QRSL1, PDE9A, RTN4IP1, RWDD2A, PGM3, LCA5, MPV17L2, RAB3A, IFI30, PIK3R2, PDE4C, MAST3, DOP1A, LRRC3,
LRRC3-DT, ME1, IQCN, LOC729966, CYB5R4, NT5E, TRPM2, SH3BGRL2, SEC63, OSTM1, DSCAM-AS1, MIR4760, LINC00323, DSCAM-IT1, PLAC4, MIR3197, RIPK4, BACE2, MX2, MX1, FAM3B, LINC00479, LINC00111, LINC00112, SNAP91,
U2AF1, CBS, PKNOX1, UBE3D, CNR1, PWP2, GATD3, MIR3188, JUND, PCP4, VPS26C, CRYAA, DSCR9, RIPPLY3, PIGP, VAV1, TPTE2P5, SIM2, FAM229B, CCN6, TUBE1, LAMA4, IBTK, KRTAP10-6, NDUFV3,
TRAF3IP2-AS1, TRAF3IP2, MLLT1, LINC01547, SLX9, ITGB2, ITGB2-AS1, PHIP, HMGN3, RRP1B, KRTAP10-10, POTEH, ASF1A, MIR548B, RWDD1, MCM9, KPNA5, FAM162B, ZUP1, TSPYL1, RSPH4A, CALHM6, CALHM5, CALHM4, TRAPPC3L,
DSE, TSPYL4, TRAPPC10, AGPAT3, AK9, CATSPERD, LOC100129027, COL6A1, BEND3, FAM184A, LOC285762, VGLL2, RFX6, GPRC6A, GRIK2, S100B, NUS1, IL12RB1, LOC100422737, TFF3, TFF2, RSPH1, TFF1, ZNF295-AS1, ZBTB21,
TMPRSS3, ABCG1, UBASH3A, UMODL1-AS1, COL10A1, TPI1P3, MAN1A1, PRDM15, GTF3C5, GFI1B, TSC1, FYN, CLEC4G, CD209, CLEC4M, CLEC4GP1, PEX11G, LOC100128573, SAXO5, LSM4, HLCS, DYRK1A, IGSF5, MIR3189, SLC37A1,
TPBG, LRRC25, SSBP4, ISYNA1, GDF15, FRK, ADARB1, LINC02880, POFUT2, LOC642852, KLHL26, TMEM59L, REX1BD, CRLF1, LINC00313, EVI5L, FLJ22184, LYPLA2P2, LINC00319, COMP, CRTC1, KDM4B, NT5DC1, DENND1C, ROS1,
LINC01621, CTXN1, TIMM44, SNAPC2, TGFBR3L, LRRC8E, MAP2K7, PCBP3, COL6A2, OPRM1, B3GALT5, DIP2A, DSCAM, FCER2, PCP2, PET100, XAB2, CAMSAP3, ZNF358, MCOLN1, TMEM242, KCNJ6, ASCC3, LINC00114, ETS2,
KCNJ15, DSCR10, FKBP8, SLC5A5, RPL18A, SNORA68, KCNN1, ARRDC2, OR11H1, COL18A1-AS2, C2CD2, MAP1S, FCHO1, SCAF8, COL18A1-AS1, BRD7P3, GJA1, NOX5, LOC100287632, UBA52, GOPC, DCBLD1, NWD1, TMEM38A, PNPLA6,
LOC100133286, HAUS8, SLC35F1, TAAR3P, GTPBP3, ANO8, TAAR1, TAAR2, PGLS, UNC13A, NIBAN3, SLC27A1, COLGALT1, NXNL1, TMEM221, MVB12A, BST2, PLVAP, CCL25, ELAVL1, L3MBTL3, IPCEF1, GTF3C4, MYO9B, DDA1,
MRPL34, ANKLE1, ABHD8, SH3BGR, LCA5L, SHLD2, BCKDHB, GET1, TTC3, AFDN-DT, LINC00602, LINC00473, TBXT, RPS6KA2-IT1, MIR1913, C6orf118, CLDN20, RETN, STXBP2, TRAPPC5, MCEMP1, ARHGEF18, TFB1M, UPF1, CERS1,
GDF1, PDE10A, FLJ25758, ADGRE4P, GTF2H5, PGPEP1, SPACA9, KXD1, HSF2, DSCR4, DSCR8, CCDC124, ELL, CERS4, JAK3, INSL3, B3GNT3, CNKSR3, SMIM7, SERINC1, SOD2, F2RL3, SIN3B, WTAP, SERAC1,
PRR18, SFT2D1, MPC1, LOC100289495, NR2F6, OCEL1, USE1, USHBP1, BABAM1, LINC01558, TAAR5, TMEM244, TMEM200A, CEP85L, DACT2, FBN3, SAMD3, LOC285847, CLPSL2, MIR5690, ARMC12, LHFPL5, ETV7, MIR3939, RNASET2,
CHERP, CALR3, C19orf44, TTF1, DDX31, BARHL1, CEP43, SNX29P2, CFAP77, B3GALT5-AS1, TBC1D32, SYNJ2-IT1, PSMG1, BRWD1-AS1, HMGN1, C6orf58, DYNLT1, FAM32A, CIB3, MIR3692, TSPEAR, MRPL18, TCP1, SNORA29, SNORA20,
TAGAP, RSPH3, ACAT2, LOC100129518, HOMER3, DDX49, COPE, AK8, PLN, NOX3, TRDN, LMBRD1, BAK1, LINC00336, GGNBP1, ZBTB9, PHF1, CUTA, MIR5004, SYNGAP1, CLVS2, CCR6, COL12A1, KIAA0408, MTCL3,
FABP7, SMPDL3A, AKAP7, GPR31, SMLR1, EPB41L2, ADGRE1, EPM2A, FBXO30, OSTCP1, LOC100507557, SHPRH, FANCE, RPL10A, LEMD2, MLN, TULP4, STX7, SNORA33, SNORD101, SNORD100, RPS12, SLC18B1, SNX9, TAAR6,
TAAR8, VNN2, VNN3P, TAAR9, VNN1, MIR3918, IP6K3, ARHGAP18, HSH2D, SRPK1, SLC26A8, BRPF3, SMOC2, MAPK13, MAPK14, PXT1, THEMIS, PNPLA1, KCTD20, LINC01016, RAB32, RNF217-AS1, IYD, LINC02901, BRWD1,
THBS2, SYNJ2, KLF2, HDDC2, SLC22A2, LPAL2, MIR4466, AP1M1, SLC22A3, LINC01013, MAS1, AIRN, IGF2R, LOC729603, ARG1, LOC100294145, SLC22A1, SUGP2, CENPW, PNLDC1, INSR, FNDC1, KIFC1, OR10H1, OR10H5,
ADAMTS10, UCA1, MBD3L2, MBD3L3, MBD3L4, MBD3L5, ZNF557, CCN2, CTAGE9, MED23, OR2A4, ENPP3, RSPO3, COL9A1, EZR, ZBTB2, MYCT1, VIP, RAB8A, DCPH1, RNF146, ECHDC1, HLA-DOA, HLA-DPA1, HLA-DPB1,
HLA-DPB2, TAF11, MARCHF2, HNRNPM, PKIB, BNIP5, DEF6, TCP11, TEAD3, TULP1, PPARD, TCP10L2, SYTL3, PLG, UQCC2, SLC35E1, SNRPC, TTLL2, UNC93A, LAMA2, STK38, BRD2, HLA-DMA, HLA-DMB, RNF217,
KANK3, CAHM, DKFZp451B082, PACRG-AS1, PPP1R14C, LOC100506804, COX7A2, CDC50A, RPS28, NHSL1-AS1, TPD52L1, ZNF76, CCDC28A, LOC100507462, ABRACL, REPS1, COL19A1, LINC00242, C6orf120, DYNLT2, PHF10, HECA, LINC00574, ERMARD, WDR27,
MIR3145, HEBP2, NHSL1, CITED2, LOC645434, ARID1B, SLC25A42, LOC100132735, ARMC6, TIAM2, MIR4999, ANGPTL4, RAB11B-AS1, FBXO5, MTRF1L, RGS17, PTPRK, HEY2, CYP4F24P, LOC643623, WDR46, DAXX, PFDN6, B3GALT4, RGL2,
RPS18, ZBTB22, TAPBP, ACTL9, SLC35D3, MYO1F, NHEG1, IL20RA, ENPP1, AKAP12, TCP10L3, EPS15L1, TBP, PDCD2, PSMB1, ZNF682, TBPL1, ULBP3, RAET1E-AS1, RAET1K, RAET1E, RAET1G, RAET1L, ULBP2, ULBP1,
RMND1, RAB11B, ZNF414, PRAM1, SPDEF, PBOV1, LINC00661, ARFGEF3, ILRUN, SCUBE3, LINC02249, OR10H4, SLC25A51P1, CYP4F11, TCF21, LINC01312, MIR1275, MIR4669, GRM4, LINC00326, CYP4F2, KCNQ5-AS1, OLIG3, ADAT2, TPM4,
LOC154449, MIR4644, DLL1, RIMS1, SRSF3, MIR3925, COL11A2, RXRB, MIR219A1, HSD17B8, HCG25, VPS52, SLC39A7, RING1, HLA-DQA2, HLA-DQB2, FAM135A, ABT1, PSMB8, TAP2, PSMB8-AS1, ZNF737, PSMB9, TAP1, QKI,
ITPR3, TRMT11, ECT2L, PACSIN1, TXLNB, HMGN4, RPS10, MIR4748, TMED1, MIR199A1, C19orf38, IL22RA2, ZNF90, IFNGR1, LOC153910, HIVEP2, OR10H3, OR2Z1, KATNA1, ZC3H12D, SUMO4, PPIL4, SLC2A12, OR7E24, ZNF699,
ZNF559, ZNF177, ZNF559-ZNF177, OR7D4, ZNF266, MBD3L1, ZNF558, SYNE1, OR7D2, ZNF317, MUC16, ANKS1A, MYO6, FAM120B, ZNF728, LRP11, SENP6, LPAR2, GMIP, ATP13A1, USP25, SIK1, LINC01010, LINC02167, BLTP3A,
SDHAF4, EEF1A1, LINC00905, SLC17A5, OGFRL1, KATNBL1P6, SMIM29, HMGA1, NDUFA7, ADGB, MAP3K4, CYP4F3, PEX3, NUP43, FUCA2, GRM1, CDKN1A, LOC285740, AGPAT4-IT1, CD109, KHDC3L, OOEP, DDX43, BTN3A1, BTN2A2,
BTN3A2, ZNF322, AGPAT4, CCDC170, MIR3662, TIMM29, YIPF2, PLA2G7, SLC25A27, TDRD6, ENPP4, CARM1, TRIM38, H1-1, HFE, H2AC4, H1-6, H4C3, H2BC4, H2AC6, H3C2, TMEM161A, ALDH8A1, H4C2, HLA-DOB,
FILIP1, SCAND3, H1-2, H3C3, H2BC3, TMEM181, LINC00663, PBX4, NDUFA13, YJEFN3, CILP2, TSSK6, VTA1, SYNGR4, KDELR1, OR10H2, ADGRG6, HCG11, LOC285819, BTN1A1, ILF3-DT, NUDT3, RPS10-NUDT3, H4C1, H3C1,
MTHFD1L, FCN2, FCN1, MIR3689D2, MIR3689D1, MIR3689C, MIR3689B, MIR3689A, MIR3689F, MIR3689E, BTN2A3P, BTN2A1, OR7G3, OR7G1, OR1M1, OR7G2, NMBR, PDE7B, HCG23, BTNL2, SAMD1, PRKACA, LOC113230, RLN3, MIR3668,
STX11, LOC100128176, HLA-DRA, BCLAF1, MTFR2, HMGA1P7, ZNF121, ZNF561, ZNF561-AS1, ZNF562, KHDC1L, UST, ANKRD66, OR10C1, OR2H1, MAS1L, OR12D2, OR11A1, OR12D3, FRMD1, HGC6.3, LINC01277, ZNF101, SF3B5, PACRG,
RUNX2, NTN5, DBP, CA11, CYTH2, SPHK2, RPL18, SPACA4, SACK1E, PERP, LMTK3, LOC100130476, BCAT2, TNFAIP3, HYMAI, PLAGL1, LTV1, FUT2BP, PCMT1, MIR4282, ZC2HC1B, MIR30C2, SGK1, CYP4F8, LOC401557,
MIR30A, BORCS8, MEF2B, BORCS8-MEF2B, RAB44, GPX5, OLFM1, AFDN, LINC00472, MAP7, MIR586, KHDC1, NDUFB7, DPPA5, MIR639, DNAJB1, TECR, CGAS, H3C8, H2BC10, H4C8, H4C7, H4C6, H3C7, H2BC9,
PAEP, H3C6, ENPP5, CYP39A1, RASAL3, H1-3, H2BC8, H2AC8, LIN7B, C19orf73, PPP1R26, PPP1R26-AS1, OBP2A, PRSS16, MOXD1, H4C9, LOC100270746, H2BC11, H2BC12, H2AC12, H2AC11, MIR3143, LCN1, PIERCE1, TAB2,
ATG4D, MIR1238, RCAN2, MRPS2, NTF4, CGB8, CGB5, CGB7, CGB1, CGB2, SNAR-G1, SNAR-G2, H1-4, H2BC5, EMP3, CLEC17A, CABP5, PLA2G4C, TMEM143, ODAD1, ZNF114, CARD8-AS1, LIG1, ADGRF4, OPN5,
LOC400655, MIR638, QTRT1, SLC44A2, ILF3, H2AC2P, DNM2, SMAP1, MAU2, H2BC1, H2AC1, SLC17A4, SLC17A1, NUCB1, SLC17A2, ZNF486, SLC66A2, TRIM27, TXNL4A, HSBP1L1, ASF1B, PALM3, IL27RA, LOC401242, OR2B3,
LOC100129636, ZNF311, OR2W1, OR2J3, KIF25, SNAR-C3, SNAR-C4, TNFRSF21, GINM1, LOC100505817, SNAR-A2, SNAR-A12, SNAR-C5, SNAR-C1, SNAR-C2, SNAR-A1, SNAR-A13, ZNF812P, FTL, BAX, MIR4465, MTO1, LINC00240, FBXL12, ZNF846,
UBL5, PIN1, SUGP1, HAPLN4, TM6SF2, DHDH, MIR1270, ZNF560, KCNJ14, ZNF714, GRWD1, OR5V1, GRIN2D, GABBR1, HLA-F, MOG, ZFP57, UBD, BTN3A3, TPRX1, CRX, HLA-F-AS1, IFITM4P, SULT2A1, HLA-G,
SNORD32B, OR2H2, LINC01015, LOC554223, HCG4, IMPG1, CD2AP, HLA-DRB5, KCNG2, CHRFAM7A, PHACTR2, MIR4642, HSD17B14, TMEM250, CPAMD8, RASIP1, MAMSTR, LGSN, FUT1, IZUMO1, MIR548A2, FGF21, BRD4, EPHX3, KCNT1,
LCN9, SOHLH1, GLT6D1, NACC2, LINC01502, FUT2, ZNF626, PGLYRP2, CYP4F22, FKBP5, ZSCAN23, GPX6, PPIL1, C6orf89, PI16, MEP1A, HINT3, HRC, TRPM4, PPFIA3, H4C4, H2BC6, H4C5, H3C4, H2BC7,
H2AC7, CPNE5, SLC17A3, GIPC1, PTGER1, AKAP8, AKAP8L, WIZ, MIR1470, GMNN, ZNF85, ZNF430, CDKN2D, C6orf62, AP1M2, KRI1, SNRNP70, CGB3, LHB, RUVBL2, GYS1, KCNA7, ZNF253, ZNF93, ZNF506,
MAP3K5, CAMSAP1, SNAPC4, OR7C1, ZNF333, HCG9, MTCH1, ELSPBP1, ENTR1, PMPCA, CARD8, NFKBIE, MIR4647, SLC35B2, TMEM151B, HSP90AB1, DRC5, ZNF826P, ADGRF1, MRPL14, SLC29A1, OR14J1, DNLZ, CARD9, CTDP1,
TSBP1, COL5A1, RFX1, DCAF15, ZNF426, ADGRF2P, BSPH1, ZNF98, GUSBP2, NR2C2AP, RFXANK, NCAN, SCGN, B3GAT2, EHD2, SELENOW, GOLGA2P9, ZNF99, ZNF729, GATAD2A, LINC03040, SPATS1, UBAC1, GUSBP4, STXBP5,
PLEKHA4, RBFA, PPP1R15A, OR7C2, PTCHD4, ADGRL1, LOC100507373, ZNF724, ZNF431, SMARCA4, MIR3190, MIR3191, SPC24, ZKSCAN4, ZSCAN26, NKAPL, LATS1, ZSCAN9, TOB2P1, TBC1D22B, CCDC167, CMTR1, ZSCAN12, PGBD1, KEAP1,
VEGFA, C9orf163, CLPS, CLIC5, NETO1, MIR4324, TRIM40, TRIM10, TRIM15, TRIM26, OR7A17, HLA-L, TMEM205, SWSAP1, CCDC159, PLPPR2, RAB3D, RIPOR2, KAAG1, POM121L2, ZNF391, ZNF204P, VN1R10P, TDP2, MRS2,
TRIM31, PEX7, FGD2, OR7A5, OR7A10, ADGRE2, UTRN, NRARP, MEIS3, UMODL1, RNF39, POLR1H, PPP1R11, DHX34, SEC16A, INPP5E, AARS2, HLA-C, TMEM63B, CAPN11, STXBP5-AS1, SLC1A6, HLA-J, KCNQ5, LHX3,
ZNF91, OR2J2, PODNL1, LINC01512, POLR1HASP, AGER, AGPAT1, PBX2, RNF5, GPSM3, NOTCH4, TEKTL1, EDF1, MAMDC4, PHPT1, BICRA, ZNF492, PKN1, CBLN2, C5AR2, C5AR1, SALL3, BBC3, CCDC9, INAFM1,
SHFL, RDH8, COL5A3, C3P1, OLFM2, EGFL8, CDC5L, ZNF726, ZNF429, ZNF493, LINC00664, ZNF708, ZNF738, TULP2, LRRC26, MIR3621, ADGRF5, LINC00908, ZNF14, PIM1, SAMD5, EYA4, LDLR, LOC100131655, GTPBP2,
TFAP2B, TFAP2D, PPT2-EGFL8, PPT2, LOC100507547, PRRT1, FKBPL, ZNF490, RNF8, ZKSCAN3, ZSCAN31, MIR4462, NOTCH3, HCG18, HCG17, LINC02907, LOC641367, ZNF100, ZNF676, ZNF43, PGK2, CRISP3, CRISP2, MRPS18A, RHAG,
SNORD105, SNORD105B, PPAN, ANGPTL6, CD37, DKKL1, TEAD2, EIF3G, P2RY11, PPAN-P2RY11, RGL3, ZNF653, ZNF627, ELOF1, PRKCSH, ODAD3, CNN1, ECSIT, ELAVL3, ACP5, EPOR, NFATC1, ALDH5A1, KIAA0319, ACOT13,
S1PR5, MUC21, MRPL4, MIR4322, ICAM1, MUC22, DNMT1, S1PR2, ICAM5, ICAM4, GPLD1, ANAPC2, RNF208, TMEM203, NDOR1, CIMIP2A, RNF224, SLC34A3, CYSRT1, TUBB4B, TPRN, SSNA1, ZNF208, MDGA1, ATP9B,
HDGFL1, NAPSA, KCNC3, MIR602, ZNF675, ZNF681, HLA-B, KCNK5, SIGLEC16, LCN8, KLK5, KLK6, KLK7, C8G, LCN12, FBXW5, KLK4, TDRG1, MIR4479, LINC00951, CC2D1A, CFAP53, CXXC1, MBD1, SAYSD1,
GLP1R, MED26, TRAF2, MIR4320, SKA1, AJM1, MIR4292, KCNK16, KCNK17, MYO5B, ZNF516, GPR32, SNAR-D, SNAR-B2, SNAR-B1, MYBPC2, NR1H2, POLD1, SPIB, LRRC4B, ASPDH, JOSD2, SYT3, EMC10, GARIN5A,
SNAR-F, C19orf81, SASH1, ZNF473, LOC339298, SNORD88C, SNORD88A, SNORD88B, ACP4, C19orf48P, TMEM277P, KLK1, ZNF165, ZSCAN12P1, ADGRE5, ZKSCAN8, ZSCAN16, EHMT1, H3C10, LOC100131289, H2BC13, H2BC14, H2AC13, H2AC14, H4C11,
AHI1-DT, H4C12, H2BC15, H2AC15, CD226, ARHGAP35, TMEM160, ZNF184, PTP4A1, MAD2L1BP, TRIM39-RPP21, TRIM39, LOC100131047, PHF3, TMEM217, TSPAN16, CASP14, ZGLP1, FDX2, CARMIL1, RAVER1, C6orf141, CLPSL1, CD24, SIGLEC11,
GALR1, SLC6A16, ZNF763, ZNF625, ZNF433, ZNF136, ZNF878, ZNF844, MUCL3, TMEM121B, RPP21, C6orf15, PSORS1C2, CDSN, MYH14, HCG27, PSORS1C1, PARD6G-AS1, POU5F1, TCF19, IZUMO2, STPG3-AS1, STPG3, PSORS1C3, NELFB,
CDC37, MIR1181, KPTN, CCHCR1, ZNF541, LCNL1, CLIC3, PTGDS, PAXX, DPP7, LINC00305, TOR4A, SERPINB8, NAPSB, MAN1B1, HMSD, PRL, SERPINB10, RPSA2, PARD6G, TSHZ1, PTGR3, KLK8, KLK9, KLK12,
KLK10, KLK11, CTU1, RTTN, LCN15, DIPK1B, SNHG7, LOC100128593, LCN6, SNORA17A, SNORA17B, LCN10, CMAHP, KLK3, KLKP1, MIR181D, MIR181C, BRME1, NANOS3, MIR24-2, MIR27A, MIR23AHG, MIR23A, KLK2, C19orf53,
SNORD58A, SNORD58C, SNORD58B, RPL17, MIR1539, DNAH8, C18orf32, RPL17-C18orf32, ACAA2, SCARNA17, KLHDC3, GNMT, CNPY3, PTCRA, MEA1, RRP36, PPP2R5D, PEX6, CUL7, MRPL2, MAPK4, MRO, TNXA, CYP21A1P, CYP21A2,
C4B, DXO, WHR1, C4B_2, C4A, SKIC2, MIR1236, LIPG, ME2, NELFE, ELAC1, TUBBP5, LINC01630, ADNP2, ZMYND19, CLEC11A, APOBEC2, OARD1, TSPO2, SHANK1, TREML1, UNC5CL, NFYA, ADCY10P1, ARRDC1-AS1,
ARRDC1, GRIN1, HACL2, SYDE1, ENTPD8, NSMF, SS18, NOXA1, ZNF700, SERPINB2, ZC3H4, OR2B6, H1-5, H2AC16, H4C13, H3C11, SAE1, KANK2, ANGPTL8, LRFN2, PSMA8, ZNF236, ZNF439, ZNF69, RPS6KA2,
NPAS1, POLH, LOC100505776, TJAP1, LRRC73, DLK2, CECR2, RABL6, TTBK1, SLC22A7, CRIP3, POLR1C, YIPF3, XPO5, ZNF318, ABCC10, BID, CCDC183, CCDC183-AS1, TMEM141, BCL2L13, GLYATL3, ZNF791, SIGLEC17P, FBXO15,
C18orf63, TIMM21, RSPH9, SIGLEC7, CRISP1, DEFB113, HAVCR1P1, DEFB133, DEFB114, OR1I1, MICA, CD33, SIGLECL1, IL17RA, MOCS1, DAAM2, BTBD9, ICAM3, FLT3LG, SLC17A7, GFY, PIH1D1, KASH5, ALDH16A1, PTH2,
KIR2DL1, ATP6V1E1, ZNF254, ZNF441, ZNF833P, ZNF823, SOCS6, MIR4640, DDR1, GTF2H4, HDHD5, ZNF788P, ZNF20, ZNF625-ZNF20, HDHD5-AS1, SFTA2, VARS2, BEND6, ADA2, CECR3, ZBTB7C, NRSN1, LTA, ADGRE3, SLC8A2,
SMIM21, TMX3, AGPAT2, EGFL7, MIR126, MIR4674, MRI1, YJU2B, LOC400654, NAPA-AS1, NAPA, TYK2, ENTPD2, MAN1B1-DT, LINC02908, FUT7, UAP1L1, NPDC1, ABCA2, SAPCD2, KLK14, KLK13, TMPRSS2, MEX3C, ZSWIM4,
NBAT1, SNORD48, HSPA1B, NEU1, SNORD52, SNHG32, CFB, EHMT2, HSPA1A, SLC44A4, ZBTB12, C2, DNPH1, HSPA1L, LSM2, SRF, CUL9, MIR4749, PNKP, HCP5, CNDP1, ZNF407-AS1, HLA-A, CNDP2, DDX39B,
ATP6V1G2-DDX39B, BAG2, RAB23, MCCD1, SNORD117, ZNF407, MBP, ZNF564, ZNF44, TREM2, AP2S1, DOK6, GAB4, LOC284294, H3C12, H2BC17, H2AC17, OR2B2, ZNF491, ZNF440, DOCK6, SLC19A1, ZNF473CR, DSEL, KIF6,
TAF4B, MIR3198-1, DCC, SNORD41, FBXW9, DHPS, MAN2B1, WDR83, WDR83OS, SNAR-E, CYB5A, SIGLEC9, DEFB112, DEFB110, TNPO2, GET3, TRIR, IGLON5, MIR150, SNORD32A, SNORD34, SNORD33, RPL13A, RPS11, SNORD35A,
SNORD35B, RRAS, PRRG2, MDC1, PRR12, AQP4-AS1, TUBB, SOX4, DPH7, MIR4743, FECH, ONECUT2, NARS1, ST8SIA3, MBOAT1, MRPL41, AIF1, BOD1L2, LINC-ROR, HCG22, NCR3, TNF, LST1, LTB, HDHD2,
DNASE2, KHDRBS2, IER3IP1, ATP5F1A, SNORD84, NFKBIL1, ATP6V1G2, CALM3, PNMA8B, PPP5D1P, SMAD2, SIGLEC8, HSFY1P1, ADGRB3, ATF6B, HOOK2, BEST2, MIR5011, DIPK1C, PMAIP1, VARS1, VRK3, MIR3591, MIR122, CDH20,
HCG26, FUZ, PTOV1-AS1, MED25, PTOV1, LY75, TXNL1, MIR5583-2, MIR5583-1, PTK7, ERG, LOC100505549, MC4R, ARK2N, LY75-CD302, CD320, PEX39, RPL7L1, ADM5, MIR5088, SNORA37, MBD2, C18orf54, POLI, STARD6,
HAUS1, RPS16P5, NRM, PPP1R18, ZNF563, ZNF442, TREML3P, TREML2, CLDND2, C19orf84, VSIG10L, ETFB, NKG7, LIM2, SIGLEC10, LOC100129083, DDX39A, HLA-E, SCAF1, SERPINB7, LOC729950, CECR7, MICB, IRF3, MIR4529,
FKRP, STRN4, PTGIR, DACT3, GNG8, DACT3-AS1, GIPR, MIR642B, MIR642A, SLC1A5, SNRPD2, QPCTL, PIAS2, MIR4641, FOXP4, AQP4, NOSIP, BAG6, SNORA38, CHST9, KIAA1586, PRRC2A, VWA7, SAPCD1, MIR330,
EML2-AS1, EML2, CDH19, MIR5685, IER2, STX10, NACC1, LYL1, TRMT1, ELOVL5, COL21A1, KLF1, FARSA, SYCE2, GCDH, MIR548AV, CEACAM18, PNMA8A, CCDC8, DYM, MYB, PHLPP1, KLK15, LOC100505474, SERPINB5,
AHI1, TPGS2, SERPINB13, SERPINB12, GADD45GIP1, RAD23A, SERPINB4, ZNF257, CALR, RTBDN, ZCCHC2, MAST1, APOM, JUNB, VPS4B, KDSR, RNASEH2A, PRDX2, ELOA3BP, ELOA2, ELOA3DP, ELOA3P, KATNAL2, DKFZP434A062, GPSM1,
HMGCLL1, AP2A1, BMP5, ALPK2, ZNF709, CPT1C, MIR125A, MIR99B, MIRLET7E, SPACA6, KLC4, CCDC68, TCF4, NOP53, SNORD23, RAB27B, ARK2C, TBCC, ATP6V0CP3, BICRAL, ZNF532, ZNF451, ESR1, PRMT1, MIR4744,
DYNAP, MIR4751, NCR2, TREML5P, TREML4, TREM1, PDE4A, ATF5, CCBE1, CILK1, FBXO9, GSTA4, GSTA3, ZNF799, GNL1, MIR877, ABCF1, PPP1R10, C6orf136, DHX16, ATAT1, PRR3, MRPS18B, GSTA7P, PRKD2,
MIR320E, PNPLA7, BCL2L12, SERPINB11, DMWD, FBXO46, LOC388553, SIX5, DMPK, TNFRSF11A, FCGRT, PPM1N, VASP, FLOT1, IER3, OPA3, FOSB, GPR4, LOXHD1, RTN2, ESCO1, LMAN1, CPLX4, CLIC1, MPIG6B,
DDAH2, MSH5-SAPCD1, MSH5, RAX, MIR4673, SLC25A18, SIGLEC6, SIGLEC12, MIR320C1, OACYLP, TBC1D17, AKT1S1, MIR4750, DAND5, RELCH, DST, MIR4646, LY6G5C, LY6G5B, CSNK2B, GPANK1, C6orf47, ZFAND3, CYP4F12, TSKS,
ZNF521, GRP, SEC11C, CCDC102B, QSOX2, LINC01530, MALT1, WDR7, PRPH2, SUPT3H, NOL4, LY6G6C, LY6G6E, LY6G6D, LY6G6F, ABHD16A, SMAD7, SYT4, RNF152, ZNF443, PCAT18, NUP62, GCM1, MDFI, GSTA5,
PGC, TFEB, ZNF766, MIR643, ZNF480, PEX26, GREB1L, SYMPK, NANOS2, NOVA2, RSPH6A, MIR769, PGLYRP1, CCDC61, RCN3, ABHD3, ERCC1, POLR1G, GSTA1, MARK4, CKM, UBR2, CTIF, KLC3, KIR2DS4,
CACNA1A, SNRPD1, ERCC2, ZNF175, CXCL17, CNFN, LIPE, CIC, PAFAH1B3, MEGF8, TMEM145, PRR19, MIR4319, HAS1, NFIX, MIR1-2, MIR133A1, FPR1, ZNF221, CCT8L2, PSTPIP2, SETBP1, BLOC1S3, EXOC3L2, EFHC1

Low copy number (57):
TPST1, WDR70, CREBBP, BICD1, ZNF141, BAIAP2, FRMD3, LNX1, MAMDC2, ANXA1, GALNT13, DPP10, BCL11B, XIRP2, ORM2, LMTK2, ME3, ITGA8, GATB, DHCR24, APBA1, TSPAN5, MIR548G, ZBTB46, SPIDR,
TLK1, CTNNA2, SDHAP1, KLRC2, C11orf40, FYCO1, TCAF1, MZT2B, LOC154761, CTAGE15, LOC439994, LPAR6, NEIL3, STK32B, TCAF2, USP32P1, GLO1, RAF1, TUBA3E, POLR2J3, OR2T5, FRMD4A, PKD1L2, WWC3, RB1,
UPK3BL1, POLR2J2, SLC8A1-AS1, FOCAD, RASA4, SPDYE2, SPDYE2B

Gene set: NCO2
cell line derived from haematopoietic_and_lymphoid_tissue (Cancer Cell Line Encyclopedia)
